Organism: Saccharomyces cerevisiae S288C
Source: Gene Ontology annotations
Aspect: biological process
Evidence codes: IEA electronic annotation; IGI genetic interaction

Genes annotated directly (2):
- ATG42 (carboxypeptidase C): involved in, IGI with PRC1 (part of cellular response to nitrogen starvation; occurs in vacuolar lumen; has input PRB1) PMID:29514932; IGI with PRC1 (part of cellular response to nitrogen starvation; occurs in vacuolar lumen; has input APE1) PMID:29514932; IEA
- PRC1 (carboxypeptidase C PRC1): involved in, IGI with ATG42 (part of cellular response to nitrogen starvation; occurs in vacuolar lumen; has input PRB1) PMID:29514932; IGI with ATG42 (part of cellular response to nitrogen starvation; occurs in vacuolar lumen; has input APE1) PMID:29514932; IEA

GO term: zymogen activation
The proteolytic processing of an inactive enzyme to an active form.
Identifier: GO:0031638
Synonyms: zymogen activation by proteolytic cleavage
Parent terms: is a protein processing
